GO term: maintenance of mitochondrion location
Species: Macaca mulatta
Database: Gene Ontology annotations
Description: Any process in which a mitochondrion is maintained in a specific location within a cell and prevented from moving elsewhere.
Identifier: GO:0051659
Synonyms: maintenance of mitochondria localization
Parent terms: is a mitochondrion localization; is a maintenance of organelle location
Aspect: biological process
Evidence codes: IEA electronic annotation

Genes annotated directly (1):
- ATP2A1 (ATPase sarcoplasmic/endoplasmic reticulum Ca2+ transporting 1): involved in, IEA
